# CENPL

Organism: Homo sapiens
Source: miEAA, NPInter precursor

microRNAs (2):
- hsa-mir-206
- hsa-mir-421
